GO term: neutral L-amino acid:sodium symporter activity
Species: Danio rerio
Database: Gene Ontology annotations
Description: Enables the transfer of a solute or solutes from one side of a membrane to the other according to the reaction: neutral L-amino acid(out) + Na+(out) = neutral L-amino acid(in) + Na+(in).
Identifier: GO:0005295
Synonyms: neutral amino acid:sodium symporter activity
Parent terms: is a amino acid:sodium symporter activity; is a neutral L-amino acid transmembrane transporter activity
Child terms with annotated genes: glycine:sodium symporter activity (1); L-asparagine:sodium symporter activity (2); L-glutamine:sodium symporter activity (1)
Aspect: molecular function
Evidence codes: ISS sequence or structural similarity

Genes annotated directly (1):
- slc38a2 (solute carrier family 38 member 2): enables, ISS

Further genes annotated to more specific terms (1):
- slc38a7 (solute carrier family 38 member 7)
